GO term: Sm-like protein family complex
Species: Bos taurus
Database: Gene Ontology annotations
Description: A protein complex containing members of the Like-Sm family of proteins, which includes both the Sm proteins and the Lsm proteins, and which generally form hexameric or heptameric ring structures which bind to RNA. While some of these ring complexes may form independently of RNA, many only form in association with their target RNA. In addition to Lsm-family proteins, many of these complexes contain additional protein members. Members of this family of complexes include the snRNPs which comprise the majority of the spliceosome. Others are involved in the 5' to 3' degradation pathways of mRNAs in the cytoplasm and of unspliced transcripts in the nucleus, as well as other diverse roles.
Identifier: GO:0120114
Parent terms: is a protein-containing complex
Child terms with annotated genes: small nuclear ribonucleoprotein complex (86); SMN complex (9); pICln-Sm protein complex (7); SMN-Gemin2 complex (1); SMN-Sm protein complex (16); Lsm2-8 complex (5); Lsm1-7-Pat1 complex (4)
Aspect: cellular component
Evidence codes: IBA biological aspect of ancestor

Genes annotated directly (1):
- GEMIN7 (gem nuclear organelle associated protein 7): part of, IBA

Further genes annotated to more specific terms (96):
- A0A3Q1LQK3
- A0A3Q1M0D1
- A0ABI0NQ32
- AAR2 (AAR2 splicing factor)
- ARFGEF1 (ADP ribosylation factor guanine nucleotide exchange factor 1)
- Bos taurus (cattle) U1 spliceosomal RNA (ENSBTAG00000044742.2)
- Bos taurus (cattle) U1 spliceosomal RNA (ENSBTAG00000045364.2)
- Bos taurus (cattle) U1 spliceosomal RNA (ENSBTAG00000064858.1)
- Bos taurus (cattle) U4 spliceosomal RNA (ENSBTAG00000043625.2)
- Bos taurus (cattle) U4 spliceosomal RNA (ENSBTAG00000043625.3)
- Bos taurus (cattle) U4 spliceosomal RNA (ENSBTAG00000044452.3)
- Bos taurus (cattle) U4 spliceosomal RNA (ENSBTAG00000044452.4)
- Bos taurus (cattle) U4 spliceosomal RNA (ENSBTAG00000044700.2)
- Bos taurus (cattle) U4 spliceosomal RNA (ENSBTAG00000044700.3)
- CD2BP2 (CD2 cytoplasmic tail binding protein 2)
- CLNS1A (chloride nucleotide-sensitive channel 1A)
- DDX20 (DEAD-box helicase 20)
- DDX23 (DEAD-box helicase 23)
- DDX39B (DExD-box helicase 39B)
- EFTUD2 (elongation factor Tu GTP binding domain containing 2)
- F1ME11
- G5E5I0
- GEMIN2 (gem nuclear organelle associated protein 2)
- GEMIN4 (gem nuclear organelle associated protein 4)
- GEMIN5 (gem nuclear organelle associated protein 5)
- GEMIN6 (gem nuclear organelle associated protein 6)
- GEMIN8 (gem nuclear organelle associated protein 8)
- HEXIM1 (HEXIM P-TEFb complex subunit 1)
- HTATSF1 (HIV-1 Tat specific factor 1)
- LARP7 (La ribonucleoprotein 7, transcriptional regulator)
- LOC107131530 (small nuclear ribonucleoprotein F)
- LOC107132243 (U6 snRNA-associated Sm-like protein LSm6)
- LOC107132556 (small nuclear ribonucleoprotein G-like)
- LOC112441915 (uncharacterized LOC112441915)
- LOC112442108 (uncharacterized LOC112442108)
- LOC112442112 (U4 spliceosomal RNA)
- LOC112442478 (uncharacterized LOC112442478)
- LOC112442676 (small nuclear ribonucleoprotein E-like)
- LOC112444378 (U6 spliceosomal RNA)
- LOC112445002 (HIV Tat-specific factor 1)
- LOC112447595 (U6 spliceosomal RNA)
- LOC112448176 (uncharacterized LOC112448176)
- LOC112448641 (uncharacterized LOC112448641)
- LSM1 (LSM1 homolog, mRNA degradation associated)
- LSM10 (LSM10, U7 small nuclear RNA associated)
- LSM11 (LSM11, U7 small nuclear RNA associated)
- LSM3 (LSM3 homolog, U6 small nuclear RNA and mRNA degradation associated)
- LSM4 (LSM4 homolog, U6 small nuclear RNA and mRNA degradation associated)
- LSM5 (LSM5 homolog, U6 small nuclear RNA and mRNA degradation associated)
- LSM7 (LSM7 homolog, U6 small nuclear RNA and mRNA degradation associated)
- LSM8 (LSM8 homolog, U6 small nuclear RNA associated)
- LUC7L (LUC7 like)
- LUC7L2 (LUC7 like 2, pre-mRNA splicing factor)
- LUC7L3 (LUC7 like 3 pre-mRNA splicing factor)
- MEPCE (methylphosphate capping enzyme)
- PAAF1 (proteasomal ATPase associated factor 1)
- PDCD7 (programmed cell death 7)
- PRPF18 (pre-mRNA processing factor 18)
- PRPF3 (pre-mRNA processing factor 3)
- PRPF31 (pre-mRNA processing factor 31)
- PRPF4 (pre-mRNA splicing tri-snRNP complex factor PRPF4)
- PRPF40A (pre-mRNA processing factor 40 homolog A)
- PRPF6 (pre-mRNA processing factor 6)
- RBMX2 (RNA binding motif protein X-linked 2)
- RNPC3 (RNA binding region (RNP1, RRM) containing 3)
- SART1 (spliceosome associated factor 1, recruiter of U4/U6.U5 tri-snRNP)
- SF3A1 (splicing factor 3a subunit 1)
- SF3A2 (splicing factor 3a subunit 2)
- SF3B1 (splicing factor 3b subunit 1)
- SF3B2 (splicing factor 3b subunit 2)
- SF3B3 (splicing factor 3b subunit 3)
- SF3B4 (splicing factor 3b subunit 4)
- SF3B5 (splicing factor 3b subunit 5)
- SMN2 (survival of motor neuron 2, centromeric)
- SNRNP200 (small nuclear ribonucleoprotein U5 subunit 200)
- SNRNP35 (small nuclear ribonucleoprotein U11/U12 subunit 35)
- SNRNP40 (small nuclear ribonucleoprotein U5 subunit 40)
- SNRNP48 (small nuclear ribonucleoprotein U11/U12 subunit 48)
- SNRNP70 (small nuclear ribonucleoprotein U1 subunit 70)
- SNRPA (small nuclear ribonucleoprotein polypeptide A)
- SNRPA1 (small nuclear ribonucleoprotein polypeptide A')
- SNRPB (small nuclear ribonucleoprotein polypeptides B and B1)
- SNRPB2 (small nuclear ribonucleoprotein polypeptide B2)
- SNRPC (small nuclear ribonucleoprotein polypeptide C)
- SNRPD1 (small nuclear ribonucleoprotein D1 polypeptide)
- SNRPD2 (small nuclear ribonucleoprotein D2 polypeptide)
- SNRPE (small nuclear ribonucleoprotein polypeptide E)
- SNRPF (small nuclear ribonucleoprotein polypeptide F)
- SNRPG (small nuclear ribonucleoprotein polypeptide G)
- SNRPN (small nuclear ribonucleoprotein polypeptide N)
- SNU13 (small nuclear ribonucleoprotein 13)
- STRAP (serine/threonine kinase receptor associated protein)
- TSSC4 (tumor suppressing subtransferable candidate 4)
- TXNL4A (thioredoxin like 4A)
- TXNL4B (thioredoxin like 4B)
- U2SURP (U2 snRNP associated SURP domain containing)
